POU5F1 (Homo sapiens): relations recorded in curated interaction databases

POU5F1 interacts with ABCF1 (BioGRID) [PMID 26687479]; ACACB (BioGRID) [PMID 26687479]; ACOT9 (BioGRID) [PMID 26687479]; ACTA1 (BioGRID) [PMID 21151833]; ACTG1 (BioGRID) [PMID 21151833]; AGR2 (BioGRID) [PMID 21151833]; ANAPC4 (BioGRID) [PMID 26687479]; ANGEL2 (BioGRID) [PMID 26687479]; AP3D1 (BioGRID) [PMID 26687479]; API5 (BioGRID) [PMID 26687479]; AR (HPRD) [PMID 11096094]; ARID1B (BioGRID) [PMID 26687479]; ARMCX1 (BioGRID) [PMID 26687479]; ATF4 (BioGRID) [PMID 29601799]; ATF6 (BioGRID) [PMID 29601799]; ATG101 (BioGRID) [PMID 26687479]; ATP5F1A (BioGRID) [PMID 26687479]; ATR (BioGRID) [PMID 26687479]; BACH1 (BioGRID) [PMID 30891497]; BAG2 (BioGRID) [PMID 26687479]; BAG6 (BioGRID) [PMID 26687479]; BPTF (BioGRID) [PMID 26687479]; BRDT (BioGRID) [PMID 26687479]; C14orf93 (BioGRID) [PMID 26687479]; C19orf53 (BioGRID) [PMID 26687479].
POU5F1 interacts with CAD (BioGRID) [PMID 26687479]; CAPNS1 (BioGRID) [PMID 21151833]; CBX2 (BioGRID) [PMID 26687479]; CC2D2B (BioGRID) [PMID 26687479]; CCAR2 (BioGRID) [PMID 26687479]; CDAN1 (BioGRID) [PMID 26687479]; CDC5L (BioGRID) [PMID 26687479]; CDK2AP1 (BioGRID) [PMID 26687479]; CDKN1B (BioGRID) [PMID 31534970]; CETN2 (BioGRID) [PMID 21962512]; CFTR (IntAct) [PMID 35156780]; CHD7 (BioGRID) [PMID 26687479]; CLIP1 (BioGRID) [PMID 26687479]; COLGALT1 (BioGRID) [PMID 26687479]; COPA (BioGRID) [PMID 26687479]; COPB1 (BioGRID) [PMID 26687479]; COPG1 (BioGRID) [PMID 26687479]; CRBN (BioGRID) [PMID 26687479]; CTBP1 (BioGRID) [PMID 36688959]; CTCF (IntAct/DIP) [PMID 19536159]; CTNNB1 (BioGRID) [PMID 23539445, 32803659]; CUL4A (BioGRID) [PMID 26687479]; DCAF1 (BioGRID) [PMID 26687479]; DDB1 (BioGRID) [PMID 26687479]; DDX20 (BioGRID) [PMID 26687479].
POU5F1 interacts with DDX24 (BioGRID) [PMID 26687479]; DDX28 (BioGRID) [PMID 26687479]; DDX47 (BioGRID) [PMID 26687479]; DEK (BioGRID) [PMID 26687479]; DHCR24 (BioGRID) [PMID 26687479]; DHX29 (BioGRID) [PMID 26687479]; DNAAF2 (BioGRID) [PMID 26687479]; DNAJA2 (BioGRID) [PMID 26687479]; DNAJA3 (BioGRID) [PMID 26687479]; DPPA4 (BioGRID) [PMID 26687479]; DPY30 (BioGRID) [PMID 26687479]; DTYMK (BioGRID) [PMID 26186194]; DYNC1LI1 (BioGRID) [PMID 26687479]; EBF1 (BioGRID) [PMID 26687479]; ECPAS (BioGRID) [PMID 26687479]; EEF1A1 (BioGRID) [PMID 21151833]; EEF2 (BioGRID) [PMID 21151833]; EHMT2 (BioGRID) [PMID 21151833]; EIF3D (BioGRID) [PMID 26687479]; EIF5B (BioGRID) [PMID 21151833]; ELOC (BioGRID) [PMID 26687479]; ELP3 (BioGRID) [PMID 26687479]; EMG1 (BioGRID) [PMID 26687479]; EP400 (BioGRID) [PMID 26687479]; ERBB3 (BioGRID) [PMID 26687479].
POU5F1 interacts with ERC1 (BioGRID) [PMID 26687479]; ERCC8 (BioGRID) [PMID 26687479]; ETS2 (BioGRID/HPRD) [PMID 11689681]; EWSR1 (HPRD) [PMID 15917470]; EXOSC10 (BioGRID) [PMID 26687479]; EZH2 (BioGRID) [PMID 21151833]; FABP5 (BioGRID) [PMID 26687479]; FANCD2 (BioGRID) [PMID 26687479]; FANCI (BioGRID) [PMID 26687479]; FASTKD5 (BioGRID) [PMID 26687479]; FBXW7 (BioGRID) [PMID 31534970]; FECH (BioGRID) [PMID 26687479]; FKBP7 (BioGRID) [PMID 21151833]; FOXD3 (IntAct/BioGRID/HPRD) [PMID 11891324]; GADD45G (IntAct) [PMID 20505756]; GANAB (BioGRID) [PMID 26687479]; GAPDH (BioGRID) [PMID 21151833]; GARIN3 (BioGRID) [PMID 26687479]; GCN1 (BioGRID) [PMID 26687479]; GLUD1 (BioGRID) [PMID 26687479]; GMNN (IntAct) [PMID 22615398]; GTF3C2 (BioGRID) [PMID 26687479]; GTF3C3 (BioGRID) [PMID 26687479]; GTF3C4 (BioGRID) [PMID 26687479]; H1-3 (BioGRID) [PMID 26687479].
POU5F1 interacts with H1-5 (BioGRID) [PMID 26687479]; H1-6 (BioGRID) [PMID 21151833]; H3C13 (BioGRID) [PMID 26687479]; H3C14 (BioGRID) [PMID 26687479]; H3C15 (BioGRID) [PMID 26687479]; HADHA (BioGRID) [PMID 26687479]; HAL (BioGRID) [PMID 26687479]; HDHD5 (BioGRID) [PMID 26687479]; HLTF (BioGRID) [PMID 26687479]; HMGA1 (BioGRID) [PMID 26687479]; HMGA2 (BioGRID) [PMID 26687479]; HMGB1 (BioGRID/HPRD) [PMID 11099378, 21151833]; HMGB2 (BioGRID/HPRD) [PMID 11099378]; HNF4A (BIND) [PMID 14988562]; HNRNPK (BioGRID) [PMID 21151833]; HNRNPM (BioGRID) [PMID 35158098]; HRG (BioGRID) [PMID 26687479]; HSPA8 (BioGRID) [PMID 26687479]; HSPA9 (BioGRID) [PMID 26687479]; HUWE1 (BioGRID) [PMID 26687479]; IBTK (BioGRID) [PMID 26687479]; IDH3G (BioGRID) [PMID 26687479]; ILF2 (BioGRID) [PMID 26687479]; INO80 (BioGRID) [PMID 26687479]; IPO8 (BioGRID) [PMID 26687479].
POU5F1 interacts with ITCH (BioGRID) [PMID 19997087, 23255053]; ITM2B (BioGRID) [PMID 26687479]; ITPR3 (BioGRID) [PMID 26687479]; JARID2 (BioGRID) [PMID 26687479]; KAT7 (BioGRID) [PMID 26687479]; KCMF1 (BioGRID) [PMID 26687479]; KDELR2 (BioGRID) [PMID 26687479]; KDM2B (BioGRID) [PMID 26687479]; KDM6A (IntAct/DIP) [PMID 22801502]; KLF4 (DIP) [PMID 24048479]; KPNA2 (IntAct/BioGRID) [PMID 25702638, 26687479]; KPNB1 (BioGRID) [PMID 26687479]; KRT1 (BioGRID) [PMID 21151833]; KRT10 (BioGRID) [PMID 21151833]; KRT14 (BioGRID) [PMID 21151833]; KRT19 (BioGRID) [PMID 21151833]; KRT2 (BioGRID) [PMID 21151833]; KRT9 (BioGRID) [PMID 21151833]; L1TD1 (IntAct) [PMID 25702638]; L2HGDH (BioGRID) [PMID 26687479]; LEFTY2 (IntAct) [PMID 20505756]; LEMD3 (BioGRID) [PMID 26687479]; LETMD1 (BioGRID) [PMID 26687479]; LIN28A (IntAct) [PMID 25702638]; LRRC41 (BioGRID) [PMID 26687479].
POU5F1 interacts with LRRK2 (IntAct/BioGRID) [PMID 29513927]; LSM14B (BioGRID) [PMID 26687479]; MAP7D1 (BioGRID) [PMID 26687479]; MAX (BioGRID) [PMID 26687479]; MBD3 (IntAct/DIP/BioGRID) [PMID 24048479, 26687479]; MCCC2 (BioGRID) [PMID 26687479]; MLF2 (BioGRID) [PMID 26687479]; MNAT1 (BioGRID/HPRD) [PMID 9368058]; MRE11 (BioGRID) [PMID 26687479]; MRPL17 (BioGRID) [PMID 26687479]; MRPL47 (BioGRID) [PMID 26687479]; MRPL9 (BioGRID) [PMID 26687479]; MRPS10 (BioGRID) [PMID 26687479]; MRPS15 (BioGRID) [PMID 26687479]; MRPS22 (BioGRID) [PMID 26687479]; MRPS34 (BioGRID) [PMID 26687479]; MRPS35 (BioGRID) [PMID 26687479]; MSH6 (BioGRID) [PMID 26687479]; MUC16 (BioGRID) [PMID 26687479]; MYC (DIP/BioGRID) [PMID 24048479, 31534970]; MYPOP (BioGRID) [PMID 26687479]; NAA50 (BioGRID) [PMID 26687479]; NANOG (IntAct) [PMID 20505756, 25702638]; NBN (BioGRID) [PMID 26687479]; NCAPD2 (BioGRID) [PMID 26687479].
POU5F1 interacts with NCAPD3 (BioGRID) [PMID 26687479]; NCL (IntAct/BioGRID) [PMID 21048921, 21151833]; NCOR2 (BioGRID) [PMID 26687479]; NDUFA4 (BioGRID) [PMID 26687479]; NDUFA5 (BioGRID) [PMID 26687479]; NDUFAF4 (BioGRID) [PMID 26687479]; NDUFS2 (BioGRID) [PMID 26687479]; NDUFS3 (BioGRID) [PMID 26687479]; NDUFS7 (BioGRID) [PMID 26687479]; NOP58 (BioGRID) [PMID 26687479]; NR0B1 (BioGRID) [PMID 19528230]; NR2F2 (BioGRID) [PMID 21151097]; NSF (BioGRID) [PMID 26687479]; NSUN5 (BioGRID) [PMID 26687479]; NT5DC2 (BioGRID) [PMID 26687479]; OTX2 (BioGRID) [PMID 26687479]; P3H1 (BioGRID) [PMID 26687479]; PARP1 (IntAct) [PMID 25702638]; PATZ1 (BioGRID) [PMID 26687479]; PAXIP1 (BioGRID) [PMID 26687479]; PBRM1 (BioGRID) [PMID 26687479]; PCDH15 (BioGRID) [PMID 26687479]; PCGF1 (BioGRID) [PMID 26687479]; PCMT1 (BioGRID) [PMID 26687479]; PCMTD2 (BioGRID) [PMID 26687479].
POU5F1 interacts with PDAP1 (BioGRID) [PMID 26687479]; PDCD7 (BioGRID) [PMID 26687479]; PDE6A (BioGRID) [PMID 26687479]; PDPR (BioGRID) [PMID 26687479]; PEG10 (BioGRID) [PMID 26687479]; PLD2 (BioGRID) [PMID 26687479]; POLA2 (BioGRID) [PMID 26687479]; POU1F1 (BioGRID) [PMID 26687479]; POU3F3 (BioGRID) [PMID 33961781]; PPIA (BioGRID) [PMID 21151833]; PPIB (BioGRID) [PMID 26687479]; PPOX (BioGRID) [PMID 26687479]; PPP2R3A (BioGRID) [PMID 26687479]; PPP6C (BioGRID) [PMID 26687479]; PRAM1 (BioGRID) [PMID 26687479]; PRCP (BioGRID) [PMID 26687479]; PRDX3 (BioGRID) [PMID 26687479]; PRKDC (BioGRID) [PMID 26687479]; PRORP (BioGRID) [PMID 26687479]; PRPF3 (BioGRID) [PMID 26687479]; PRRC1 (BioGRID) [PMID 26687479]; PSIP1 (BioGRID) [PMID 26687479]; PSMB2 (BioGRID) [PMID 26687479]; PSMD10 (BioGRID) [PMID 22387393]; PSMD13 (BioGRID) [PMID 26687479].
POU5F1 interacts with PSMD2 (BioGRID) [PMID 26687479]; PSMD3 (BioGRID) [PMID 26687479]; PTCD3 (BioGRID) [PMID 26687479]; PURA (BioGRID) [PMID 21151833]; PURB (BioGRID) [PMID 21151833]; RAB13 (BioGRID) [PMID 26687479]; RAD23B (BioGRID) [PMID 21962512, 26687479]; RBM17 (BioGRID) [PMID 26687479]; RBM27 (BioGRID) [PMID 26687479]; RBM4 (BioGRID) [PMID 26687479]; RNF2 (BioGRID) [PMID 18339675]; RPE (BioGRID) [PMID 26687479]; RPL22 (BioGRID) [PMID 21151833, 26687479]; RPL24 (BioGRID) [PMID 21151833]; RPL29 (BioGRID) [PMID 21151833]; RPL30 (BioGRID) [PMID 21151833]; RPL31 (BioGRID) [PMID 21151833]; RPL38 (BioGRID) [PMID 26687479]; RPRD1A (BioGRID) [PMID 26687479]; RPS19 (BioGRID) [PMID 21151833]; RPS23 (BioGRID) [PMID 21151833]; RPS25 (BioGRID) [PMID 21151833]; RPS7 (BioGRID) [PMID 26687479]; RRP12 (BioGRID) [PMID 26687479]; RSL1D1 (BioGRID) [PMID 26687479].
POU5F1 interacts with RTCB (BioGRID) [PMID 26687479]; SALL1 (BioGRID) [PMID 26687479]; SALL2 (BioGRID) [PMID 26687479]; SALL3 (BioGRID) [PMID 26687479]; SALL4 (BioGRID) [PMID 19060217, 26687479]; SASS6 (BioGRID) [PMID 26687479]; SCAF11 (BioGRID) [PMID 26687479]; SCML2 (BioGRID) [PMID 26687479]; SDF4 (BioGRID) [PMID 26687479]; SERPINH1 (BioGRID) [PMID 26687479]; SETDB1 (BioGRID) [PMID 19884257]; SH3GL1 (BioGRID) [PMID 26687479]; SIN3A (BioGRID) [PMID 26687479]; SINHCAF (BioGRID) [PMID 26687479]; SIPA1L2 (BioGRID) [PMID 26687479]; SMARCC2 (BioGRID) [PMID 26687479]; SMC3 (BioGRID) [PMID 26687479]; SMC4 (BioGRID) [PMID 26687479]; SNRPA1 (BioGRID) [PMID 26687479]; SNRPB2 (BioGRID) [PMID 26687479]; SOX10 (HPRD) [PMID 16582099]; SOX2 (IntAct/DIP/BioGRID/HPRD) [PMID 12923055, 19736317, 23539445, 24048479, 25702638, 26687479 and 1 more]; SOX21 (BioGRID) [PMID 26687479]; SOX8 (HPRD) [PMID 16582099]; SPECC1 (BioGRID) [PMID 26687479].
POU5F1 interacts with SRP14 (BioGRID) [PMID 26687479]; SRP9 (BioGRID) [PMID 26687479]; SRSF3 (BioGRID) [PMID 21151833]; STAU1 (BioGRID) [PMID 26687479]; STUB1 (BioGRID) [PMID 29511337, 33270330]; SUGP1 (BioGRID) [PMID 26687479]; SUZ12 (BioGRID) [PMID 26687479]; SYF2 (BioGRID) [PMID 26687479]; TCERG1 (BioGRID) [PMID 26687479]; TCF20 (BioGRID) [PMID 26687479]; TCF4 (BioGRID) [PMID 26687479]; TCF7L1 (BioGRID) [PMID 26687479]; TCP1 (BioGRID) [PMID 26687479]; TFB2M (BioGRID) [PMID 26687479]; TIA1 (BioGRID) [PMID 26687479]; TIAL1 (BioGRID) [PMID 26687479]; TOP1 (BioGRID) [PMID 26687479]; TOR3A (BioGRID) [PMID 26687479]; TP53BP1 (BioGRID) [PMID 26687479]; TPP2 (BioGRID) [PMID 26687479]; TPR (BioGRID) [PMID 26687479]; TRA2B (BioGRID) [PMID 21151833]; TRAF7 (BioGRID) [PMID 26687479]; TRAPPC5 (BioGRID) [PMID 26687479]; TRIM28 (BioGRID) [PMID 20508149].
POU5F1 interacts with TRIP13 (BioGRID) [PMID 26687479]; TRMT10C (BioGRID) [PMID 26687479]; TRMT6 (BioGRID) [PMID 26687479]; TRPM1 (BioGRID) [PMID 26687479]; TSC2 (BioGRID) [PMID 26687479]; TTI1 (BioGRID) [PMID 26687479]; TUBA1A (BioGRID) [PMID 21151833, 26687479]; TUBA1C (BioGRID) [PMID 26687479]; TUBB (BioGRID) [PMID 26687479]; TUBB2B (BioGRID) [PMID 26687479]; TUBB3 (BioGRID) [PMID 26687479]; TUBB4A (BioGRID) [PMID 21151833, 26687479]; TUBB4B (BioGRID) [PMID 26687479]; TUBB8 (BioGRID) [PMID 26687479]; TUBG1 (BioGRID) [PMID 26687479]; TUBGCP3 (BioGRID) [PMID 26687479]; TUBGCP4 (BioGRID) [PMID 26687479]; TXN (BioGRID) [PMID 26687479]; UBE2E1 (IntAct) [PMID 19274063]; UBR4 (BioGRID) [PMID 26687479]; UBR5 (BioGRID) [PMID 26687479]; UPF1 (BioGRID) [PMID 26687479]; USP15 (BioGRID) [PMID 26687479]; USP3 (BioGRID) [PMID 34070420]; USP34 (BioGRID) [PMID 26687479].
POU5F1 interacts with USP42 (BioGRID) [PMID 26687479]; USP44 (IntAct) [PMID 20505756]; USP7 (BioGRID) [PMID 26687479]; USP9X (BioGRID) [PMID 26687479]; WDR5 (BioGRID) [PMID 21477851]; WWP2 (IntAct/BioGRID) [PMID 19274063, 19997087, 22387393, 29393344]; XBP1 (BioGRID) [PMID 29601799]; XPC (BioGRID) [PMID 21962512, 26687479]; YBX1 (BioGRID) [PMID 21151833]; YEATS2 (BioGRID) [PMID 26687479]; YEATS4 (BioGRID) [PMID 26687479]; ZBTB2 (BioGRID) [PMID 26687479]; ZBTB47 (BioGRID) [PMID 26687479]; ZGPAT (BioGRID) [PMID 26687479]; ZIC2 (BioGRID) [PMID 26687479]; ZIC3 (BioGRID) [PMID 26687479]; ZIC5 (BioGRID) [PMID 26687479]; ZNF143 (BioGRID) [PMID 18687992]; ZNF157 (BioGRID) [PMID 26687479]; ZNF281 (BioGRID) [PMID 18757296]; ZNF467 (BioGRID) [PMID 26687479]; ZNF865 (BioGRID) [PMID 26687479].
POU5F1 is in a complex with SOX2 (CORUM) [PMID 12923055].